Structure: transmedullary Y neuron TmY1
Species: Drosophila melanogaster
Database: Alliance of Genome Resources curated wild-type expression
Description: Transmedullary Y wide-field neuron that terminates in lobula layers 2 and 4 with bleb-type arborizations, and in lobula plate layers 1 and 4 with fine arborizations. It displays fine arborizations in medulla layers M1, M2, M3, M4, M5, M6, M8, M9 and M10 (Morante and Desplan, 2008; Fischbach and Dittrich, 1989).
Identifier: FBbt:00003818
Synonyms: TmY1
Parent terms: is a transmedullary Y neuron; is a optic lobe wide-field columnar neuron

Genes expressed here (1):
- ap (apterous): (adult stage, in situ reporter) PMID:18403201
